Disease: Malignant neoplasm of stomach
Species: Homo sapiens
Database: DisGeNET, all sources
UMLS: C0024623
Class: Neoplastic Process

Score 0.3 or more (301):
CDH1 APC ERBB2 FGFR2 MET PIK3CA KLF6 IRF1 MUTYH CASP10 ATM IL1B IL1RN KRAS PRKAA1 CHEK2 ZBTB20 AFP ALB CCND1 CAV1 RUNX3 CD44 CDKN1A CDKN2A
DNMT1 DNMT3B DPYD EGFR ERBB3 ERCC1 ERCC2 FHIT GAST GSTP1 IL6 CXCL8 SMAD4 MLH1 MMP7 MSH2 MTHFR MUC1 MYC SERPINE1 PPARG MAPK1 MAPK3 PTGS2 SNAI1
STAT3 TNF TP53 TWIST1 TYMS XRCC1 XRCC3 PSCA ARID1A PLCE1 CHFR GKN1 HOTAIR RHOA REG4 APEX1 BRAF PLAU TIMP3 KRT20 CASP8 ACE ENO1 IGFBP3 LGALS3
PRKAB1 PRNP KLK10 FAT4 CCAT1 AHR AREG CDK4 CDKN1B HMOX1 NOTCH2 SOD2 IL32 POLR1H KMT2C BMP2 JUN MT2A NPM1 MAPK8 TGFA AURKB ARL6IP5 XAF1 ADRB2
TYMP F2R HRAS HSPB1 IGFBP7 ITGA5 MUC6 PHB1 PTPA MTSS1 DLC1 FSD1 FBP1 KISS1 KMT2A SERPINB2 PAX6 PRKCB PYCARD WWOX BIRC5 ATR BCL2L1 BDNF CLCN3
ECM1 ING1 NOS3 PDHA1 RARRES1 RORA UMPS MIA SCRN1 MSLN WIF1 UBR5 RNF43 ALOX5 ANXA5 BID BNIP3 CKB CLDN3 CST1 HBEGF ECHS1 EEF1A2 FGG GLI3
HSPA8 HSPD1 ICAM2 TNFRSF9 KRT8 FADS1 MLF1 MMP10 MSX1 NT5E SERPINA1 PLAGL1 POLE PPIA PTPRG RARB RGS2 RPS6 SLC1A2 TBX3 THBD AXIN2 BAP1 AKR1C3 SLC16A3
EBI3 PRDX5 COPS7A HIKESHI NBAS KISS1R SPZ1 MIR22HG LRRC3B DCBLD2 ACTC1 PLIN2 ADRB1 AGTR2 ALDH1A3 ALDOB BIRC2 APOA1 ALDH7A1 BLVRB BMP7 CA1 CA2 CDH2 CDKN2D
CTSC CLN3 CTNNA2 CTSL CYP2A6 DDB1 GADD45A DES DPAGT1 EEF1A1 FKBP2 FYN HNRNPL HOXA2 HTR1A ID4 IDH3B IL6R M6PR MARK1 MX1 NDUFA2 NDUFS1 NDUFV1 PA2G4
PGAM1 PPIC PPP2R1A PREP PTPRF RAD23A RBP1 RBP4 RPL13 RPL15 RPL18 RPS15 RPS19 RPS21 RPS26 RXRB SNRPB SPRR2A SREBF2 TFAP2C TFF1 TPM3 ZNF177 TAF15 SYMPK
ITGA8 CST7 PLPP1 IRS2 TNFSF9 SUCLG1 FCGBP SELENBP1 RRP9 WDR46 TMEM63A TRAP1 CNPY2 FST NOP56 CCT7 PTPRT FAM168A BOP1 SERBP1 GREM1 ACAD8 SNX5 FILIP1 PRPF19
MRPS18B MRPL13 ABT1 CPSF1 UBXN1 ZNF593 GMPR2 POLR3K PTOV1 NAXD EXOSC5 RANBP10 HRH4 MRPS11 EPHX3 PUS1 ULBP2 URM1 ARFGAP2 ZNF559 TUBA1C ZNF160 MBD3L2 ATP6V0D2 PRR5-ARHGAP8
ZNF667-AS1

Score 0.1 to 0.3 (171):
IL6ST, ANXA1, REG1A, TXNIP, STK11, MSH3, BUB1B, BUB1, PRKAR1A, BUB3, BMPR1A, RPS20, NAT2, ABO, JAG1, AKT1, ALDH2, BCL2, BMI1, BRCA1, CASP3, CCK, CDH17, CDX2, CEACAM5,
CEACAM3, CEACAM7, CTNNB1, CYP2E1, TIMM8A, DNMT3A, E2F1, EGF, ELAVL2, EPHB2, ERCC4, ERCC5, ESR1, EZH2, FOXM1, FOXO1, MTOR, GLI1, GSTM1, GSTT1, HDAC1, HGF, HIF1A, HMGB1, HSP90AA1,
IFNG, IGF1, IGF1R, IL1A, IL10, IL11, IL17A, JAK2, KDR, SMAD2, MDM2, MGMT, MMP1, MMP2, MMP9, MMP14, ABCC1, MT-CO2, MUC5AC, NFKB1, NME1, NOTCH1, OGG1, PCNA, PGC,
ABCB1, PIK3CB, PIK3CD, PIK3CG, PKM, PSG2, PTEN, PTPN11, PVT1, S100A4, S100A8, CXCL12, SFRP1, SGCB, SOX2, SOX9, SPARC, SPP1, AURKA, ZEB1, TERT, TFF2, TFF3, TGFB1, THBS1,
TIMP1, TLR2, TLR4, VEGFA, VEGFC, VIM, WNT5A, CXCR4, HMGA2, LGR5, PROM1, KLF4, TRIP13, CEP57, ZEB2, YAP1, OLFM4, HPSE, SMR3B, PTP4A3, RASSF1, TBC1D9, SIRT1, PDCD4, HPGDS,
REM1, CD274, FOXP3, CLDN18, FBXW7, MEG3, SEMA4A, MTDH, CYTOR, IL17F, SLCO6A1, NEAT1, MACC1, GSTK1, MALAT1, MIR106A, MIR107, MIR125A, MIR126, MIR141, MIR143, MIR145, MIR146A, MIR148A, MIR149,
MIR155, MIR17, MIR195, MIR200C, MIR203A, MIR204, MIR21, MIR214, MIR223, MIR25, MIR27A, MIR27B, MIR29A, MIR34A, MIR335, MIR338, MIR375, UCA1, MIR421, MTCO2P12, H3P10

Score below 0.1, mostly text-mined (3334):
ADH1B, PARP1, FAS, CD14, CD34, CREB1, CYP1A1, DCC, ERBB4, FGFR1, HNF4A, LEP, MRC1, PEBP1, PLK1, FZD7, LILRB1, ACKR3, AICDA, MIR10B, MIR144, MIR200B, MIR206, MIR22, MIR221,
MIR222, MIR29C, ANXA2, BRCA2, FGF2, GSTM2, HLA-A, HOXA10, HSPA5, IL4, EPCAM, MCL1, MECP2, MYCL, CEACAM6, POU5F1, ADAM17, TP73, MBD2, GDF15, TOB1, POSTN, PPP1R1B, AFAP1-AS1, GKN2,
MIR122, MIR140, MIR152, MIR19A, MIR20A, ZFAS1, POU5F1P3, POU5F1P4, CD24, COMMD3-BMI1, AR, RUNX1, CCKBR, DAPK1, EGR1, FGFR4, FOXO3, GSK3B, HSPA4, IFI27, STMN1, LDHA, LGALS1, LOX, LTA,
MUC2, PRKAA2, PSMD9, CCL2, FSCN1, SP1, SOCS3, CD163, ABCG2, LRPPRC, ZNRD2, DCTN6, TMED7, SLC12A9, CIP2A, GAS5, MUC16, TICAM2, MIR130A, MIR183, MIR23B, MIR31, MIR93, MIR451A, MIR494,
MIR495, MIR497, TMED7-TICAM2, H3P23, ARHGDIB, BAX, BSG, CCNB1, CDK6, CDKN2B, CTLA4, EPHA2, EIF4E, GATA6, CXCL1, MSH6, IGF2, ITGB1, SMAD7, MDK, MMP11, NUCLEOLIN, NFE2L2, GNE, RAF1,
SATB1, TGFBR2, TIMP2, SOCS1, BECN1, NRP1, HSPB3, PAK4, NOD1, NDRG1, VAV3, KDM1A, ANGPTL2, SETD2, IL22, EIF5A2, NOD2, TIPE2, TET1, MAP1LC3B, ZEB1-AS1, MIR106B, MIR137, MIR182, MIR185,
MIR196A2, MIR212, MIR217, MIR30C2, MIR34B, MIR17HG, MIR302B, MIR340, MIR370, MIR508, MIR675, CDKN2B-AS1, AGT, ANXA7, KLF5, CASR, CCND2, CD40, CD68, CDK2, CDX1, CLIC1, CCR7, COL1A1, CLDN4,
CRK, CRKL, CRP, CCN2, DDIT3, FGF9, FLT1, FRZB, GABPA, HOXA13, HPGD, ICAM1, CCN1, IL2, CXCR1, CXCR2, INHBA, CD82, RPSA, LMX1A, MAD2L1, MDM4, MIF, NEDD9, NOS2,
PDK1, PRKDC, MAP2K7, PROX1, PTPN1, RELA, S100A1, S100B, SKP2, SLC2A1, PRDX2, TEAD4, TLR5, NR1H2, WNT1, XPO1, RASAL1, IQGAP1, SPHK1, SQSTM1, DLEC1, KLF2, RACK1, PRMT5, CXCR6,
UBE2C, KLF8, KLRK1, SULF1, PRPF31, NOX4, GDE1, DLL4, METTL3, CHPT1, SALL4, GFOD3P, DANCR, PCDH10, DHDDS, ARHGAP24, HAVCR2, IL33, FOXQ1, IL23R, MGR1, CT83, FOXK1, RNF180, LIAT1,
MIRLET7B, MIR18A, MIR181A2, MIR192, MIR205, MIR210, MIR23A, MIR30C1, MIR32, MIR320A, MIR133B, MIR135B, MIR148B, MIR196B, MIR361, MIR378A, MIR423, MIR425, HOTTIP, MICA, KLRC4-KLRK1, GHET1, ADH1C, ADRA1A, ADRA2B,
AKT2, ALDH1A1, ANGPT2, FASLG, ZFHX3, ATP4A, ATP4B, BGN, BRS3, CCNE1, CD80, CD36, CDC42, CDK5, CDKN3, ERCC8, COX8A, CPOX, MAPK14, VCAN, NQO1, E2F3, EDNRA, EPAS1, ERCC6,
FAP, FASN, FGF4, FLT4, FN1, GAPDH, GATA4, CXCR3, GPR42, GPX3, GSPT1, HFE, HMGB3, FOXA1, HOXD10, HP, HES1, HSPB2, IL16, IL18, KRT19, L1CAM, LAMC2, TACSTD2, MCC,
MAP3K1, MMP13, MSI1, MT1JP, MT-CO1, MXI1, MYH9, YBX1, NR4A2, PAX3, SERPINB5, PITX1, PLA2G2A, PLG, MAP2K1, LGMN, KLK6, PTCH1, PTK2, RAC1, ROBO1, ROCK1, ROS1, S100A6, CCL5,
SELE, SOAT1, SOX4, SRPK1, SST, SSTR4, TERF2, TFAP4, TGFB2, TGFBR1, THBS2, THBS4, THY1, TSPAN8, TPI1, TRAF2, VDR, WEE1, ZFX, SLC7A5, TKTL1, STC2, TNFRSF6B, LATS1, PDCD5,
LPAR2, MTA2, MSC, ADIPOQ, COX5A, TBPL1, SCO2, HDAC6, CHAF1A, NET1, CIB1, MRPL28, KHDRBS1, GADD45G, SUB1, FSTL1, KLF12, KDM4B, USP22, DICER1, SIRT4, BRD4, SUZ12, TES, DKK3,
NXT1, UHRF1, TLR9, SMOX, UGT1A1, LAPTM4B, SEMA6A, WNK1, IRX1, VTCN1, COL18A1, FSD1L, DAB2IP, FEZF1-AS1, BCL6B, TINCR, SOX2-OT, SNHG5, MIRLET7C, MIR132, MIR139, MIR198, MIR200A, MIR215, MIR219A1,
MIR224, MIR29B1, MIR34C, MIR381, MIR383, MIR363, MIR146B, MIR499A, MIR501, MIR503, MIR506, MIR532, MIR551B, MIR630, MIR708, CASC11, SNHG16, SPRY4-IT1, PCAT1, CCAT2, H3P9, ABL1, ADAM10, ADAR, ADM,
AGER, ANGPT1, APRT, AQP3, ATOH1, ATP12A, BAK1, BST2, VPS51, CA9, CALR, CASP9, CD47, CD151, CDC20, CDH13, CHEK1, CHRNA4, COL1A2, COL6A3, COL12A1, MAP3K8, CRMP1, CYP1A2, CYP19A1,
DUSP4, S1PR1, CTTN, EPHB3, EPHB4, EREG, ESR2, ETS1, F2RL1, FGA, FGF7, VEGFD, FOS, FPR1, NR5A2, XRCC6, GLDC, GLI2, GPI, GPER1, GRB7, GTF2H1, HDAC2, NRG1, HLA-DQA1,
HLA-DQB1, HLA-E, HMGB2, HNRNPA1, HOXB7, HOXC10, PRMT1, HSF1, HSP90AB1, HTC2, HTN3, ID1, IKBKB, ILK, INPPL1, INSR, PDX1, IRF6, ISL1, ITGB3, ITGB4, KIF2A, LGALS9, MAL, MBL2,
MPO, MRE11, MSMB, MST1, MST1R, MSX2, MTR, MTRR, MUC4, NBN, NEK2, ODC1, OPCML, CLDN11, PAEP, PAK1, PRKN, PAX5, PBX3, PDGFRB, PFKFB3, PGK1, PIM1, PIN1, PMS2,
PPARD, HTRA1, PSMD10, PTPN14, RAB1A, RAD51, RBM4, RBP2, RDX, RNASE3, RPS27, RRM2, S100A2, S100A11, SRSF1, SLC16A1, SNAI2, SMARCA4, SNCG, SOX11, SRI, SRF, STAT1, STAT4, STC1,
SULT1E1, STIM1, AURKC, SULT2A1, SYT1, TAC1, TCF4, TERF1, TFAP2A, TGFBI, TIAM1, TLR1, TOP2A, HSP90B1, TRPC6, EZR, WNT2, XIST, XPC, XRCC5, YES1, YWHAZ, ZIC1, ZKSCAN1, PCGF2,
AIMP2, TFPI2, FOSL1, MLRL, NCOA3, RECK, CUL4B, GEMIN2, PIK3R3, BHLHE40, TP63, TNFSF13, TNFSF10, ADAM9, TRIM24, SEMA5A, GPRC5A, MTA1, PIWIL1, SOCS6, RPL23, GRAP2, NTN1, ATG5, KDM4A,
HDAC9, HDAC4, EIF4A3, RBX1, AKT3, ABCB6, ACTR2, KIF20A, WASF2, TNK2, AKR1A1, SPON2, CXCL13, SLC34A2, AHSA1, HSPH1, STARD3, FERMT2, PTENP1, NID2, CRIPTOP6, SIRT2, SIRT3, CBX7, DAPK2,
NUP62, SNHG1, CADM1, RNF19A, POT1, LRIG1, POLDIP2, CACYBP, AGO2, GIT1, RMC1, DELEC1, GAL, ANGPTL4, ING4, DCTN4, GOLM1, DACT1, ISYNA1, RAB14, IL23A, TRPM7, ASPN, PINX1, TUG1,
ANO1, ZNF654, ENAH, PBK, RPRM, TMPRSS4, SMURF1, CEMIP, NDRG2, ANKRD36B, IL21, GOLPH3, HHIP, GORASP1, GATM, FTO, MUL1, LIN28A, WLS, FBXO11, CDK5RAP3, SESN2, TMPRSS13, FNDC1, SNHG12,
NKD2, LMLN, TP53INP1, CTHRC1, ANIB1, CMTM3, CBLL2, NLRP6, HOXA11-AS, CASC2, DLX6-AS1, TRIM59, FEZF1, MIR128-2, MIR129-2, MIR134, MIR136, MIR142, MIR150, MIR181C, MIR186, MIR187, MIR188, MIR193A, MIR196A1,
MIR197, MIR19B1, MIR216A, MIR29B2, MIR301A, MIR30A, MIR30B, MIR331, MIR337, MIR372, MIR4435-2HG, MIR449A, MIR362, MIR20B, MIR490, MIR193B, MIR181D, MIR505, MIR483, MIR455, RASSF10, SNHG20, MIR33B, MIR584, MIR613,
MIR638, MIR647, MIR92B, MIR454, SNHG8, MIR744, MIR940, MIR543, MIR874, MIR1284, MIR1236, LINC00673, GAPLINC, CASC9, LINC01410, GACAT3, NAT1, ACACA, ASIC1, ACTB, ADCY3, ADH1A, ADH5, ADH7, AP2A1,
AGTR1, ALCAM, ALOX15, AMD1, ANXA3, ANXA4, XIAP, APOE, ARHGAP5, ASCL2, AXL, BAAT, BAG1, BCL6, BCL9, BDKRB2, BMX, BTG1, C5AR1, CA11, DDR1, CALCR, CALD1, CASP6, RUNX2,
SERPINH1, CBR1, CCKAR, CCNA2, CD74, ADGRE5, CDK1, CDH11, CDK7, CDKN1C, CDO1, CETN1, CKS2, CLU, CMA1, CCR4, CCR6, COL4A1, CRAT, CREBBP, CRYAB, CRYZ, CSF2, CST4, CTAG1B,
CTBP1, CTSK, CUX1, CYBB, CYLD, CYP2C19, DAP, BRINP1, DCN, DDX5, DDX6, DECR1, GSDME, DYNC1I1, TRDMT1, DOK1, DPT, DPYSL3, ATN1, DSC2, DUSP5, DUSP6, E2F5, EPHA1, EPHB1,
F3, PTK2B, FBLN1, EFEMP1, FKTN, FHL1, FOXF1, FOXJ1, FOXS1, FLI1, FLNC, FLOT2, FOLR1, FRA7G, FUS, FUT1, GALNS, GAS1, GAS6, GGT1, GJA1, GLO1, GLS, GNAS, GPX1,
HDGF, HIC1, HINT1, HK2, HLA-B, HLA-DOA, HLA-F, HLA-G, HMGCR, HMMR, FOXA2, HOXA5, HOXC6, MRPL58, IDUA, IGFBP1, IL4R, ING2, CXCL10, IRAK1, IRF2, IRF3, ITGA2, ITGAV, ANOS1,
KCNH2, KIT, KIFC1, KRT17, KRT18, LCN2, LIF, LIMK1, LOXL2, LUM, LYN, TM4SF1, MXD1, MAPT, MAP3K5, MFAP1, MITF, MKI67, MME, MMP3, MMP12, MOS, MTAP, NUDT1, TRIM37,
MYCN, MYD88, MYO6, PPP1R12A, NELL1, NEO1, NEU1, NEUROD1, NGF, NOVA1, NPC1, NRAS, DDR2, NTSR1, OMP, P4HB, PRDX1, REG3A, PCBP1, PCDH7, PCDH8, PDCD1, PDGFRA, PLXNA1, PODXL,
POLB, POMC, PON1, POU5F1B, PPBP, PPP1R1A, PRKCI, PSD, PSEN1, PSMB8, PTGS1, PTPN6, RAP1B, RAP1GAP, RB1, KDM5A, RET, RNASE1, RNF2, RPL6, RPS15A, RTKN, S100A10, SAT1, CCL22,
CXCL5, SFRP2, SHBG, SHMT2, SIAH1, SIAH2, ST6GAL1, SIX1, SLC1A5, SLC5A5, SLC6A8, SLC7A1, SLC9A1, SLC22A3, SLPI, SMARCA1, HLTF, SOD1, SPINT1, SPOCK1, SRC, SRY, SSTR3, STAT5A, STAT5B,
HSPA13, SULT1A1, TAFAZZIN, TCF3, TCF7L2, TCF21, TDG, TEAD1, TEK, TGFB3, TGM2, TM7SF2, TNFRSF1A, TP53BP2, TTK, TTR, TXN, UCHL1, USF1, UTRN, UVRAG, VIP, WNT6, WNT7A, WNT10B,
XDH, XPA, XRCC2, XRCC4, YY1, ZFP36, MZF1, PRDM2, BTG2, FZD5, KMT2D, YEATS4, CDR3, KDM5D, AXIN1, FZD1, SPOP, ULK1, NR0B2, CUL4A, OGT, PPM1D, DENR, DYNLL1, FADD,
TNFRSF10B, CCN6, CCN5, CCN4, HDAC3, NR1I2, FUBP1, MTMR3, F2RL3, DOK2, CLDN1, DIRAS3, CCNB2, ATG12, SCAF11, DCLK1, PDLIM7, NHERF2, ADAMTS1, CLOCK, KLK4, VGLL4, SEMA3E, STARD8, KMT2B,
PCLAF, BMS1, MELK, MFN2, USP3, REC8, PTBP3, KCNE2, HDAC5, DNM1L, TRIM28, SPRY2, ABCC4, STUB1, CLEC4M, TUBB3, PIAS3, NDC80, MERTK, PDLIM5, PDPN, IGF2BP3, SPINT2, CD226, USP39,
KDM5B, IQGAP2, WASF3, PPP1R13L, TSPAN9, MMP24, RALBP1, BTG3, ERP29, STIP1, WWP1, CNMD, TRIM31, ESM1, WDR5, CORO1A, ANXA10, GALNT5, RASSF8, ECD, RUFY3, DKK1, KDM2A, SPART, KDM6B,
EPB41L3, WWC1, SASH1, SIRT5, NNT, SMUG1, CORO1C, TRIM29, TMEFF2, TFIP11, TNFAIP8, BRMS1, LETMD1, OLFML2B, WWTR1, RAI14, FBXL5, EHF, NOX1, PELP1, IL17B, RABGEF1, MCAT, DLL1, MCTS1,
RACGAP1, DNMT3L, ERO1A, TBX21, ADGRE2, STOML2, IL21R, TRAT1, APIP, NDUFA13, ADIPOR1, TRIM17, LINC00328, EGFL7, LEF1, TNFRSF12A, FZR1, DTL, SIRT7, SIRT6, LARP7, MED15, RAB23, PRR13, DDIT4,
UGT1A7, SYTL2, TENT5C, GID8, ATG16L1, AGGF1, IMP3, PHF10, ZNF331, TRPV6, SAGE1, VEZT, ITLN1, URGCP, PRR11, IL26, GSDMB, SULF2, PCDHB9, TM9SF3, ADAMTS9, AKR1B10, CIAPIN1, TIGAR, CD248,
PAK5, VANGL2, ERGIC1, S100A14, SCYL1, SYT13, CCAR2, HAMP, RPRD1B, PRDM16, PCGEM1, PBLD, VSIR, POPDC3, NOC3L, SOX17, COP1, SMYD3, CENPH, NDRG4, MARCKSL1, GGCT, MMP28, FA2H, PAGR1,
TBL1XR1, CLIP4, FBXO31, GSDMD, GRHL2, MUS81, CXXC4, WNT10A, CD276, SLC19A3, SRCIN1, CMIP, ZFP91, SETD7, NECTIN4, TCF7L1, CDCA3, CCDC8, LOXL4, HOPX, GLIS2, MFSD2A, SNHG7, SCIN, WNT3A,
ZFAND4, SAT2, SLC52A3, FBXO32, RAB3IP, ANTXR2, LINC00628, CLDN23, MUC17, GSC, MDP1, PDIK1L, BTLA, MAGEB6, RASSF6, MLKL, TIGIT, NAIF1, MPEG1, CTAG1A, H19, HNF1A-AS1, LYPD5, ZFP82, HOXA-AS2,
SNHG15, TFAP2E, VSIG1, NANOGP8, SNHG17, LIN28B, CASC15, LINC01194, MIRLET7D, MIRLET7E, MIRLET7I, MIR100, MIR127, MIR129-1, MIR130B, MIR154, MIR199A1, MIR199A2, MIR211, MIR28, MIR296, MIR33A, MIR95, MIR99B, MIAT,
MIR302C, MIR324, MIR326, MIR328, MIR367, MIR376C, MIR371A, MIR374A, CISD2, MIR377, MIR379, MIR424, MIR429, MIR448, MIR18B, MIR409, MIR491, MIR202, MIR524, MIR519D, MIR486-1, SNHG6, PGA3, CRNDE, MNX1-AS1,
NORAD, GGTLC5P, MIR545, MIR542, MIR574, MIR585, MIR593, MIR598, MIR646, MIR663A, LINC00460, GGTLC3, GGT2P, HULC, NBAT1, GGTLC4P, MIR876, MIR873, MIR938, MIR885, MIR760, MIR365B, EGOT, IQANK1, LINC00941,
MIR1915, MIR1296, MIR1256, MIR1258, MIR1207, MIR1297, MIR1271, MIR1179, ZEB2-AS1, MIR761, CBR3-AS1, LINC01234, LINC00665, MIR4455, MIR4795, NNT-AS1, MIR5590, TRERNA1, LINC01939, PANDAR, LSINCT5, BLACAT1, PRNCR1, TP53COR1, CDR1-AS,
LOC110283621, H3P47, ABL2, ASIC2, ACHE, ACLY, ACO2, ACP1, ACP5, ACTN4, ACYP2, ADAM8, ADARB1, ADD1, ADH4, ADH6, ADORA1, ADORA2A, ADRA1D, ADRA1B, GRK2, AEBP1, AGA, AHSG, AIF1,
AKR1B1, ALOX12, ALPP, ALPG, ANG, ANPEP, ANXA11, APAF1, APBA2, APOC1, APP, AQP4, TRIM23, ARF1, ARF6, RHOB, ARR3, STS, ARSF, ASNS, ASS1, ATF4, ATP6V1A, ATP7A, ATRX,
AVP, AZGP1, B2M, ADGRB1, NKX3-2, BCAT1, BCHE, BCL2A1, BCYRN1, CEACAM1, CXCR5, BMP1, BMP3, BMP4, BMP8B, BOK, FOXL2, ZFP36L2, BTC, KLF9, BTF3, BTK, C1QBP, C3, C4BPA,
CACNA2D1, CAD, CALM1, CALM2, CALM3, CANX, CAPG, CAPN1, CAPN2, CAPZA1, CAST, CASP1, CASP7, CAT, CBFB, CBS, KRIT1, CCNG1, CCNG2, CCNH, FLVCR2, CD1D, CD247, CD8A, CD8B,
CD9, CD19, CD28, CD33, CD40LG, CD59, CD63, CD81, LRBA, CDC6, CDC27, CDH4, CDH5, CDK9, CEBPB, CENPF, CFTR, CGA, CHD1, CHGA, CHI3L1, CHRM2, CHRM3, CHRNA3, CHRNA5,
CHRNB2, CISH, CLK2, CLTB, ABCC2, CNC2, PLK3, CNN2, CNN3, CNTN1, COL4A2, COL5A1, COL5A2, COL10A1, COL11A1, COL11A2, COMT, COPA, CLDN7, CPT1A, CSE1L, CSF1, CSF1R, CSF3, CSF3R,
CSK, CSNK2A1, CSRP2, CST6, CSTB, CTAA1, CTBP2, CTNNA1, CTNND1, CTSD, CTSE, CTSZ, CX3CR1, CXADR, CYP2B6, CYP2D6, CYP3A4, DAB2, DACH1, CD55, DAPK3, DAXX, DDB2, DDC, DHX15,
DEFB4A, DHPS, DLD, DOCK1, DPP4, DRD2, DSG2, DSP, SLC26A2, DTX1, DUSP1, DUSP9, E2F2, ECE1, ECT2, LPAR1, EDN1, EDNRB, EEF2, EFNA1, EFNA2, EFNB1, EFNB2, MEGF8, EGR2,
EIF4A1, EIF4EBP1, ELAVL3, ELF3, ELK1, ELK4, MARK2, EMP1, EMP3, EMX2, EPHA3, EPHA4, EPHA8, EPHX1, ERCC3, ESRRG, ETS2, ETV4, EYA1, F2, F2RL2, FABP1, FABP5, ACSL4, FAT1,
FAU, FBLN2, FCGR2A, FDXR, HCN2, FEN1, GPC4, FGB, FGF13, FGFR3, FGL1, FH, FKBP4, FKBP5, FOXF2, FOXI1, FOXC2, FLNA, FLNB, FLT3, FOLR2, FOSB, FPR2, FUT2, FUT3,
FUT4, FUT5, FUT6, FZD2, GAB1, GAGE7, GALE, GALNT1, GALNT2, GATA2, GATA3, GBA1LP, KAT2A, GDF1, GDF2, GEM, GFPT1, GHRH, GHSR, GJA4, GJA8, GJB1, GPC3, GLB1, GCLC,
GLUL, GNAQ, GNAT1, GNB3, GNL1, GOLGA2, SFN, PRLHR, GPR35, GPR37, RAPGEF1, GRN, GRIK2, GRIK3, GRIN2B, GRINA, NR3C1, GRP, PDIA3, GSTA1, GSTA3, GSTM3, GSTZ1, GTF2A1, GTF2H4,
GUCY2C, GUSB, GZMA, HAS1, HCK, HCRT, HCRTR1, HDC, HELLS, HK1, HLA-C, HLA-DQA2, HLA-DRB1, HMGA1, HNRNPA2B1, HNRNPC, HNRNPD, HNRNPK, TLX1, HOXA@, HOXA1, HOXA9, HOXA11, HOXB5, HOXB9,
HOXC9, HOXD3, HOXD9, HPD, HPN, AGFG1, HRH2, HSD3B1, HSD11B2, HSD17B1, HSD17B2, HSPA1A, HSPA1B, HSPA2, HSPA9, DNAJB1, TNC, IDH1, IDH2, IFIT2, IFNA1, IFNA13, IFNAR1, IFNB1, IFNGR2,
IFNW1, IFRD1, IGF2R, IGFBP5, IGFBP6, RBPJ, IHH, IL7, IL9, IL12A, IL12RB1, IL12RB2, IL13, IL15, FOXK2, ILF2, ILF3, INCENP, IDO1, INS, INSIG1, INSL3, IRF4, ITGA1, ITGA3,
ITGAX, EIF6, ITGB5, ITGB6, ITK, ITPR3, JAK1, JUNB, JUND, KCND2, KCND3, KCNH1, KCNMA1, KCNQ1, KIR3DL1, KLK1, KNG1, KIF11, KPNA2, KRT6A, KRT7, KRT15, LAG3, LAMA4, LAMB3,
LASP1, LBP, LEPR, LGALS2, LGALS3BP, LGALS7, LIFR, LIG3, LLGL2, LMO1, LNPEP, LOXL1, LPA, LRP6, LRP5, LRPAP1, CYP4F3, LTBP2, LY6E, LYZ, CAPRIN1, MARCKS, SMAD1, MAGEA3, MAGEA4,
MAGEA6, MAGEA12, MAT2A, MBS1, MCAM, MEF2D, MFAP2, MELTF, SCGB2A1, MGAT5, CD99, MICB, FOXO4, MMP8, MMP16, CD200, MT1F, MT-CYB, MT-ND3, MTX1, MUC3A, MUSK, MMUT, MYB, MYBL2,
MYH11, MYLK, MYO5B, MYOD1, NAB1, NAGLU, NASP, NCAM1, NCF2, NDUFB6, NEK3, NEU2, NF1, NFIA, NFIB, NFIC, NFIX, NFKB2, NFKBIA, NFKBIB, NID1, NME2, NQO2, NODAL, NONO,
CCN3, NPR1, NPTX1, NTHL1, NTRK1, NTRK2, NTRK3, ROR1, ROR2, NTS, NUCB2, NUP98, OAZ2, TNFRSF11B, OPRD1, OSM, OTX1, P2RX7, P2RY2, P2RY6, PAK2, PAWR, PCCA, PCDH9, SERPINA5,
PCSK2, CDK16, PDCD2, PDE4D, PDK3, PDPK1, PDYN, PECAM1, PENK, PFKFB4, PFN1, CDK14, PGR, SLC25A3, PHF2, SERPINB6, SERPINE2, SERPINI1, PIK3R1, PKD1, PLAT, PLCD1, PLD1, PLOD2, PLS3,
PML, PMP22, PNMT, POLR2A, PON2, POU2F1, POU2F2, PPARA, MED1, PPAT, PPIB, PPP1CA, PPP2CA, PPP2R5E, PRKACB, PRKACG, PRKCA, PRKCH, PRKCZ, MAPK7, MAPK9, PRSS3, RELN, PSAP, PSMA1,
PSMA7, PSMC3, PSMD1, PSMD2, PSMD4, PSME2, PSPH, TAS2R38, PTGDS, PTGER3, PTGER4, PTK6, PTK7, PTN, PTPN3, PTPN4, PTPN9, PTPRC, PTPRCAP, PTPRH, PTX3, PVR, NECTIN1, PXN, RAB13,
RAB27A, RAD51B, RANGAP1, RAP1A, RAPSN, RARA, RARRES2, PLAAT4, RASA1, RASGRF1, RBBP4, RBBP6, RBBP8, RBM3, OPN1LW, REN, UPF1, REV3L, RFC1, RFC3, RGS3, RMRP, BRD2, RNF6, RNH1,
ROBO2, RORC, RPA3, RPE65, RPL10, RPL11, RPL34, RPN2, RPS6KB2, RPS7, RPS12, RPS13, RRAS, RRM1, S100A3, S100A7, S100A9, VPS52, SAI1, TSPAN31, ATXN1, SCN7A, SCN9A, SCNN1B, CCL4,
CCL18, CCL20, SDC1, SDHB, SDHC, SDHD, SET, SFRP5, SRSF6, SRSF7, SGK1, SGTA, SH3BGRL, SHC1, SHH, ST3GAL3, STIL, SIPA1, SLC2A4, SLC3A2, SLC4A1, SLC6A6, SLC8A1, SLC11A1, SLC19A1,
SLCO2A1, SLC22A1, SLIT3, SMARCA2, SMARCB1, SMARCC1, SMARCC2, SMARCE1, SMN1, SMN2, SMO, SNRPA, SNX1, SOX1, SOX5, SOX10, SOX12, SPG7, SPTAN1, SSRP1, SSTR1, ST13, STAT6, STAU1, STX1A,
SUV39H1, TACC1, TACR1, MAP3K7, TAPBP, TBL1X, TBX2, TCEA1, HNF1A, TCF7, TCF12, TCN1, TEP1, TFRC, TGM1, TH, THRA, THRB, TIA1, NKX2-1, TK1, TKT, TLE1, SEC62, TMPO,
TMSB4X, TMSB4XP8, CLEC3B, TNFAIP2, TNFRSF1B, TNNI2, TPD52L2, TPR, CRISP2, TRAF3, TRAF5, TRAF6, HSP90B2P, TRPC1, TRPM2, TSG101, TNFRSF4, UBA52, UBB, UBE2N, SUMO1, UGCG, UGT1A, UGT2B15, UPP1,
UQCRC1, UQCRFS1, KDM6A, VASP, VAV1, VAV2, VCAM1, VCL, VHL, VIPR1, VLDLR, VWF, NSD2, WNT3, WNT7B, WNT8B, WNT2B, WNT9A, WRN, WT1, XBP1, ZNF3, CNBP, ZNF70, ZNF143,
TRIM25, ZNF208, ZNF217, DAP3, PAX8, SEMA3B, REEP5, DEK, NTT, FZD3, SEM1, NR4A3, CUBN, ADAM12, RASSF7, CSRP3, USP5, AKAP1, GDF5, TAM, USP9X, KDM5C, H4C9, FZD6, FZD8,
FZD9, H4C1, H4C4, H4C6, H4C12, H4C11, H4C3, H4C8, H4C2, H4C5, H4C13, H4C14, MAD1L1, SPARCL1, TAGLN2, SNHG3, STK24, KLF11, SMARCA5, LIPF, ELP1, IFITM1, YBX3, CBX4, BARX2,
PPFIA3, LMO4, PIAS1, CDC14A, TCAP, CDK10, PDXK, MADD, STK16, TNFSF11, KLF7, USO1, JRK, NCOA1, LAMTOR3, TNKS, EIF3B, EIF3D, EIF3H, EIF4G3, PEA15, ABCC3, MBTPS1, CTSF, ADAM19,
GPAA1, RIPK1, HRK, TNFSF14, ADAM23, TNFRSF14, RIPK2, DLK1, FBP2, TNFRSF11A, TNFRSF10A, IL18R1, CDKL1, BANF1, FGF18, GGH, CFLAR, ALKBH1, AKAP4, APLN, PER2, MTMR2, SGCE, MBD4, BTRC,
LIMD1, NOL3, CDKL2, MAP3K14, BAZ1B, PRC1, SYT7, CLDN6, CLDN2, PKMYT1, USP14, NMI, SLC16A4, RABEP1, EXO1, PCSK7, EBAG9, IL33R, OSMR, ARHGEF2, RASSF9, DDX21, DEDD, SLC16A7, HACD1,
PTTG1, AIMP1, COPB2, TAOK2, SLIT2, ITGBL1, RECQL4, FADS2, HAND1, ITM2B, MAP4K4, RASAL2, ROCK2, MAPK8IP1, KIF23, GAL3ST1, BAG4, BAG3, TP53I3, NRG2, CXCL14, MRPL33, MACROH2A1, NR1D1, APOBEC3B,
CYTIP, RGS6, IKBKE, MICAL2, CTR9, MDC1, IPO13, KNTC1, TOX, RASSF2, PIEZO1, DLGAP5, KEAP1, TRIM14, TLK1, NUAK1, ARNT2, KIF14, SLC23A2, TNFSF15, NR1I3, NR1H4, HNRNPDL, ABI1, PDCD6,
BCL2L10, BCL2L11, FRAT1, TROAP, RANBP9, DNAJB6, UBA2, NR1H3, PTPRU, ARPC1B, ACTR3, TSPAN1, ARPC2, ARL4C, BCAP31, NAMPT, G3BP1, PSME3, TRIM13, RCAN2, HNRNPR, EFS, DNAJA2, MARCHF6, DLEU1,
CCNO, CRISP3, SMYD5, CITED2, IRF9, IFITM3, RAPGEF3, RBM14, MCRS1, FAM3C, GPNMB, TACC3, PIBF1, HOXB13, NXF1, CAP2, CAP1, CRTAP, ENOX2, SEMA3C, KAT5, UBD, ANP32B, PROCR, SORBS1,
IFITM2, SMC2, PAIP1, TRIM3, SPAG5, TRIM16, IGF2BP2, CAMKK2, KHDRBS3, CELF1, CELF2, TNFSF13B, DLL3, PLK4, GIPC1, PLK2, GJB6, HCST, PPARGC1A, SUGT1, MAGED2, EHMT2, LMAN2, RAB40B, CKAP4,
COPS6, RAB32, KIF2C, LILRB4, IL24, KLK11, ATF7, RAB35, RAB31, PIM2, UPK1A, ADRM1, WWP2, DNAJB4, ADAM29, ADAMTS8, ADAMTS5, PRSS23, KRR1, EMILIN1, BTN3A2, FAF1, KAT7, HHLA2, PSIP1,
WDHD1, MAP4K1, FZD10, GALNT6, ZHX1, PTGDR2, ATXN2L, OIP5, COG2, IKZF3, MRAS, PHLDA1, DLGAP4, RAB11FIP2, PPM1E, VASH1, CILK1, MORC2, ZHX2, MMRN1, MAPRE1, RAB18, TRIM32, TPX2, USP33,
MYT1L, ZNF609, PEG10, ZC3H13, ARHGAP26, KIF1B, SARM1, PLXND1, PHF8, KANK1, FBXL7, GSE1, RRS1, RHOBTB2, VPS13A, ADGRL2, UBR2, ICOSLG, SATB2, NEDD4L, UBR4, FRAT2, OTP, CBX5, ETHE1,
SEC11A, PES1, KAT6B, PRAME, SEC14L2, GTPBP4, ARL2BP, DDAH1, RIGI, FAM215A, PRKD3, GSPT2, GABARAPL1, IL17RA, RAB3GAP2, SPDEF, BAMBI, TAFA5, FBXL2, TRIM58, SOSTDC1, CLIC4, SYF2, KANK2, NUDT13,
SH2B1, KRT23, CHD5, SETBP1, KLK13, GPSM1, SENP3, PITPNC1, DGCR5, FBXO2, PTTG3P, FBXO24, FBXO8, TINF2, MYCBP, HSPB8, GNL3, SEZ6L2, TIMM9, LATS2, IL36RN, CKAP2, GAGE12I, HAVCR1, DNAJC2,
FOXD3, LAT, SND1, MTBP, BBC3, DKK4, GLS2, IL37, PCDH17, SRPX2, RBMS3, TOX3, TNRC6A, TMEM97, DESI1, SGSM3, TRAC, NOB1, HIPK2, KLF15, ATAD2, UBE2T, LINC00339, TBK1, PRSS50,
TMOD4, CARD10, YPEL1, ICOS, IL19, UBQLN1, DONSON, RHOD, NOP53, VSX1, CXXC1, PIK3R4, KLK12, DHH, BHD, DERL2, DESI2, SH3GLB1, A4GNT, SDF4, SERPINA10, PLEKHO1, NUSAP1, MZB1, CLEC1B,
SPMAP2, TIMMDC1, KCNK9, ARMCX1, SLC25A37, RSRC1, ZBTB7A, WT1-AS, ZMYND10, PLA1A, PPME1, SNX9, VGLL1, RNF138, PRRX2, HSD17B7, NOP16, UFC1, GTSE1, CXXC5, VTA1, RAB6B, HDAC7, UFM1, CYRIB,
AZIN1, LSR, PPIL1, MPC1, SUFU, CAB39, CMPK1, WBP11, TMEM8B, CDK12, INPP5K, STK26, MAP3K20, MYOZ2, IL17D, DUOX1, LINC00111, POLE3, MRPL39, NANS, TREM2, TERF2IP, SSH1, ANLN, FBXW5,
RBM47, ING3, UGT1A10, UGT1A8, UGT1A6, LZTFL1, CCNJ, HES2, UGT1A4, MPHOSPH8, TRIM44, BTG4, TET2, TRIT1, GIPC2, ANKRD49, ALKBH5, SLC66A1, CYP2W1, CMTM6, BPNT2, ODAM, C1orf56, PARPBP, MARCHF1,
ANKRD40CL, USP47, FKBP14, NOL8, EPN3, RNF31, KIF26B, SDAD1, CEP55, PRMT6, RIF1, KIRREL1, TMEM100, CHDH, STYK1, IMPACT, LGR4, TNFRSF19, TRIM36, MAML3, IL17RB, ENOSF1, VPS50, OTUB1, NLRP2,
DDX27, LIMS2, IARS2, TENM3, VPS35, CNDP2, CCAR1, NGLY1, CACNA2D3, DCP1A, ST6GALNAC1, KDM3A, PAG1, DCAF6, SELENOS, WWC3, HDAC8, LMO3, ACSS2, DMAP1, KLHL7, MYDGF, PCDHGA9, PCDHA@, GSDMC,
SUSD2, CTNNBL1, PARD3, DNAJC12, LINC00470, MUC13, AKIP1, RETN, SLC2A4RG, TCEAL7, TCIM, UBQLN4, LXN, PMEPA1, SMYD2, CEACAM19, TWSG1, PCBP4, KNL1, PDSS2, PLAAT1, CD177, PELI2, ZNFX1, ARFGEF3,
RAB22A, NDRG3, GRAMD1B, AHRR, MTUS1, HACE1, MIB1, ELAPOR1, STAMBPL1, IFT80, DOCK6, ZNF471, ZBTB2, LRRN1, USP28, ZBTB4, EPB41L5, CHD8, DENND1A, SFMBT2, PRX, METTL14, GBA3, TRIB3, RAB40C,
CXCL16, CREBZF, PRUNE1, DLGAP3, SINHCAF, ABRACL, TRPV4, LGR6, AFAP1, TGIF2, MIIP, FKBP10, PKNOX2, CLSPN, TP53AIP1, NCAPG, IRF2BPL, STRA6, ROBO3, ARHGEF28, RHBDF1, MMP25, GREM2, RGS18, DCLRE1C,
CSMD1, CPEB1, ANAPC1, TMPRSS3, NUCKS1, CCDC136, FNDC3B, MICAL1, MRPL41, CDK15, STK33, ZBTB10, DDRGK1, LRFN4, NUP37, DCTPP1, CARD14, RNF26, MBOAT7, DHRS11, CENPO, HMGN5, BIRC7, SLC52A2, CORO7,
TCTN1, ACSS3, HMBOX1, NEIL1, ZDHHC14, IPO4, SUV39H2, PALB2, ELMO3, SHCBP1, VASH2, EHMT1, CAMKMT, ZMYM1, CCDC134, DENND2D, DGLUCY, TUBA4B, TRIM46, ZNF703, FRAS1, RUNX1-IT1, RUFY1, FLAD1, CPEB4,
ULBP1, ADAM33, COASY, PDCD1LG2, ITIH5, TAS1R1, KDM7A, POLR1HASP, EGFL8, ILKAP, HM13, SGPP1, SLC38A1, TXNDC5, PDRG1, SACK1D, CAB39L, NUAK2, TLR10, NETO2, VANGL1, KRTAP1-1, SOX7, BCL2L12, FAM107B,
TRAPPC9, CALN1, TLCD3B, ITCH, ANGPTL6, KLF16, BRIP1, HORMAD1, USP44, ZNRF3, RNASEH2C, NLRC5, TCHP, POLDIP3, WDR83, GINS4, BRMS1L, COG8, DOT1L, ZMAT1, MAP1LC3A, AFAP1L2, CCDC62, KDM2B, FOXD2-AS1,
ARHGAP5-AS1, RIOX2, ORAI1, SPPL2A, ATAD1, ARHGEF39, SLC35B4, FIBCD1, MASTL, MAEL, TNS4, DNAJC14, SLC22A16, TSPYL5, DIXDC1, LBX2, TSLP, KLHL6, SYT8, HS6ST2, DCAF15, MED30, TMEM41A, AOC4P, LINC00473,
SPOCD1, GUSBP11, RNF185, ISX, WDR20, CHRDL1, GGTLC1, SCGB3A1, SPECC1, DTD1, DNER, PGAP3, LEMD1, MRFAP1, CGB5, EGLN2, EGLN3, CAVIN3, PRRT2, CMTM7, CDCA5, TMEM106A, LINC00313, B3GALT5-AS1, NLRP3,
TIRAP, CARD16, LMTK3, TUBGCP5, ESCO1, OSBPL8, ATG4A, ODAD3, BATF2, DIRC1, DCD, TWIST2, PIK3AP1, MMP21, GSTO2, CPXM2, TMEM45B, NXPE2, TMEM52B, NEDD1, H4C16, ANKRD9, SOCS4, PAQR4, MSI2,
KRT40, TIPE1, GJB4, TSACC, IQGAP3, VSTM2L, CMPK2, RBM45, SGPP2, OSR1, CD200R1, SCLT1, PDCL2, IL31RA, VPS37A, UBXN2B, PIP5KL1, S100A16, CTCFL, BRI3BP, ROMO1, LINC00261, ISM1, ZNF280B, CACUL1,
PIWIL4, LAYN, ZNF664, LINC00477, PTGR2, PWAR1, NRG4, LINC00052, TMED6, ARHGAP27P1, ZNF418, LYPD4, LINC00662, SLC60A1, LDC1P, GPBAR1, LBX2-AS1, GPR155, SGO1, IGSF11, PAQR3, CREBRF, AMOT, PEBP4, ESCO2,
LRATD2, LINGO2, DEUP1, SLC5A8, MDGA2, SLFN5, DDX53, BHLHA15, ADAMTS15, ADAMTS18, BICDL3P, DNAJB1P1, PRXL2C, ARID2, APOBEC3A, FBXO45, CENPX, RAB12, CCDC125, PRSS55, HIPK1, SFTA1P, MED19, CCNY, VWCE,
SKA1, DOK6, MARCHF8, KDM1B, JAZF1, SACK1B, MAPK15, IL27, NEIL2, HCG27, RICTOR, EBF3, CERS6, MSRB3, EPGN, HSPA12A, IS1, ADGRF1, IFNL2, SBF2-AS1, P4HA3, HECTD4, PRECSIT, LINC00324, PICART1,
NEK8, GSDMA, CXCL17, WDR62, LINC00319, TUSC7, CCDC66, TUSC1, MT1DP, BRINP3, MAP3K20-AS1, ARSI, RSPO2, NCCRP1, HSD17B13, IRGM, PWAR4, ARPIN, IRF2BP2, NCR3LG1, ASPG, LINC01116, AQP12A, KMT5A, TMEM220,
LINC01138, VGLL3, CSAG3, SMIM10L2A, MIR100HG, BCAR4, FENDRR, TOB1-AS1, LINC00668, HAGLR, C3orf85, LDLRAD2, MIRLET7A1, MIRLET7A2, MIRLET7G, MIR10A, MIR124-1, MIR147A, MIR15A, MIR15B, MIR16-1, MIR184, MIR191, MIR19B2, MIR219A2,
MIR24-2, MIR26B, MIR299, MIR302A, MIR7-1, MIR7-2, MIR7-3, MIR92A2, MIR96, MIR99A, BLID, PIM3, PRDM16-DT, PIWIL3, KRT19P3, MIR302D, MIR330, MIR339, MIR342, MIR345, MIR369, MIR373, SUMO1P3, MIR376A1, MIR382,
MIR384, MIR422A, DUXAP8, DUXAP9, DUXAP10, MIR31HG, H4C15, MIR433, MIR452, MIR410, MIR376B, MIR485, MIR488, MIR511, MIR498, MIR518C, MIR500A, MIR502, MIR504, SNORA21, MIR484, MIR487A, SLC7A11-AS1, CERNA2, FLVCR1-DT,
PURPL, SMIM10L2B, GAGE12G, GAS6-AS1, SCFV, CXADRP1, PRB2, LGALS7B, RUMY2, MIR539, MIR544A, MIR411, MIR558, MIR564, MIR567, MIR570, MIR573, MIR575, MIR577, MIR582, MIR588, MIR589, MIR590, MIR592, MIR596,
MIR599, MIR600, MIR601, MIR603, MIR604, MIR605, MIR608, MIR615, MIR616, MIR618, MIR622, MIR623, MIR625, MIR628, MIR632, MIR633, MIR637, MIR645, MIR650, MIR652, MIR654, MIR658, MIR660, LINC00165, LINC01433,
OIP5-AS1, STXBP5-AS1, CCR2, GAGE12C, GAGE12B, GAGE12E, RUMY1, TDRG1, MIR758, MIR802, HPP1, PWRN1, GAGE12F, SNORD105B, MIR300, VTRNA2-1, MIR877, MIR665, MIR374B, MIR301B, MIR922, MIR935, MIR509-3, MIR937, MIR944,
MIR190B, MIR933, MIR939, VPS9D1-AS1, MSTO2P, MIPEPP2, AGAP2-AS1, RAB6C-AS1, INSYN2B, FOXO6, GAGE12D, MIR1224, MIR1225, MANCR, GACAT2, H3P36, TONSL-AS1, ADPGK-AS1, LOXL1-AS1, TMEM238L, DEFB4B, MIR1265, MIR1286, MIR1275, MIR1182,
MIR1246, MIR1247, MIR1298, MIR1229, MIR1269A, MIR1294, MIR1306, MIR1266, MIR664A, MIR1281, MIR1304, MIR1290, MIR1303, NCRUPAR, SLC25A5-AS1, MIR718, MIR711, MIR449C, LINC02532, MIR4317, MIR3174, MIR4270, MIR3129, MIR4295, MIR3189,
MIR4284, MIR4268, MIR4308, MIR4269, MIR3664, LINC01133, MAGI2-AS3, LUCAT1, HMGA1P4, LINC00958, HOTAIRM1, RNF32-DT, OCLN, PCAT6, LINC00629, GIHCG, TTN-AS1, ADAMTS9-AS2, LINC00707, EGFR-AS1, LINC01606, RBM14-RBM4, MIR4668, MIR4728, MIR4513,
MIR4665, MIR3064, MIR4429, MIR2392, DNM3OS, HPPD, MIR5003, SWINGN, RB1-DT, MACC1-AS1, FALEC, HOXC-AS3, LINC-ROR, PTCSC3, APOBEC3A_B, CTXND1, LINC01436, FOXP4-AS1, NPTN-IT1, PTENP1-AS, LINC01793, LINC01254, LINC01524, LINC01303, NALT1,
TRPM2-AS, MEF2C-AS1, ETS1-AS1, RASSF1-AS1, MIR6506, MIR6852, MIR6856, MIR6807, MIR6884, CSAG2, LOC102724197, HAGLROS, LINC01419, GACAT1, IRAIN, LNCOG, SKAP1-AS2, MYOSLID, VPS13B-DT, UBE2V2-AS1, VCAN-AS1, MDC1-AS1, LINC01852, LINC02465, NIHCOLE,
LOC107987479, DINOL, KRT7-AS, LOC111589215, LNCRNA-ATB, DUS4L-BCAP29, H3P42, H3P11, H3P29
